Set: MED27
Species: Homo sapiens
Database: Harmonizome dataset Pathway Commons Protein-Protein Interactions
Description: mediator complex subunit 27. The activation of gene transcription is a multistep process that is triggered by factors that recognize transcriptional enhancer sites in DNA. These factors work with co-activators to direct transcriptional initiation by the RNA polymerase II apparatus. The protein encoded by this gene is a subunit of the CRSP (cofactor required for SP1 activation) complex, which, along with TFIID, is required for efficient activation by SP1. This protein is also a component of other multisubunit complexes e.g. thyroid hormone receptor-(TR-) associated proteins which interact with TR and facilitate TR function on DNA templates in conjunction with initiation factors and cofactors. Alternatively spliced transcript variants encoding multiple isoforms have been observed for this gene, and a pseudogene of this gene is located on the long arm of chromosome 5. [provided by RefSeq, Dec 2011] (NCBI Entrez Gene Database, 9442)
Link: http://www.ncbi.nlm.nih.gov/gene/9442
Set type: interacting protein
Association: protein-protein associations from low-throughput or high-throughput protein-protein interaction data
Measurement: association by data aggregation

Genes (557):
UBR5, MOGS, RPAP2, HTATSF1, ACTR3, MSH6, RPL7, RPS4Y1, TMX1, PIK3R4, SYNGAP1, MYO1C, LAS1L, RAB4A, YWHAZ, RPS27L, YWHAQ, RNPS1, CGN, AFP, MED13, KLHDC2, BCAP31, PIKFYVE, DNAJB12,
AGPS, SPTLC1, DYNC1LI2, MYBBP1A, ZCCHC10, HAX1, GCN1, SCCPDH, DNTTIP1, RAB5B, NCLN, INTS12, MRPL44, FAR1, RAD23B, RRBP1, DDX52, POLR2B, SCFD1, RPLP0, CSTF1, ELL, MED8, CLPTM1, RPL17,
PTBP1, AKAP8L, PRPF31, RTN4, GTF3C4, GTPBP4, HERC2, RPS9, RRP12, SEC22B, ACTB, HEATR1, TFRC, MED19, B3GNT1, MIDEAS, IPO8, APOD, PABPC3, PRDX4, STT3B, RAB2A, PPIG, LONP1, AFG3L2,
NUP210, CTTN, LRRC1, NOL8, VAT1, TAF2, TAF7, PROSER2, TUBA1B, FDFT1, COPG2, KATNAL2, NOP56, PKP3, AFF1, RBM39, ATAD3B, MED21, MED12, MED9, MED14, ACIN1, RPL18A, AIFM1, KHDRBS1,
DNM2, RAB7A, EAF1, XPO1, APMAP, DYNC1LI1, CDK8, AZGP1, CDC16, CNN1, GSPT1, RPS25, MRPS5, SMC3, ESR1, MRPS9, IPO7, YWHAE, AFF4, PRRC2C, EEF1A2, HCFC2, DDX41, DNAJA2, SPTLC2,
SMC1A, CWC15, PRPH, DDOST, HM13, SACM1L, SLC7A5, NUMA1, RBM47, SPAG5, SRP72, DDX39B, PELP1, RECQL5, CPSF6, LETM1, AKAP9, PPT1, PRKDC, HSPA9, YWHAG, ATP5PB, GLUD1, SMTN, ATP5PO,
DYNC1I2, RPS16, AUP1, WRNIP1, ATP5F1B, HEATR4, EAF2, CLPX, CWC27, PABPC1L, FTSJ3, RTCB, SIN3A, RPS13, DCD, EXOC4, ZNF281, LMBR1, ALDH3A2, PTOV1, PTGES2, ACSL4, POLR2E, BICD1, RPF2,
RPL23A, NDUFS3, SLC25A3, CDC5L, ASB2, ARFGEF2, ZC3H13, POLR2H, PABPC5, RMDN3, RACK1, MED7, CIP2A, MED24, ARL8B, HP1BP3, HLA-C, XPO5, CYB5R3, DNAJA1, CLCC1, PGRMC2, PGAM5, INTS10, TRIM28,
TIMM50, MED28, SOX5, TAF8, CCNT2, COPA, UBE3C, DYNC1H1, BAG2, MRPS31, GTF3C5, INTS2, AP2A1, ANAPC1, ELL3, DLGAP4, DNALI1, SF3B3, ANAPC5, MED29, RALY, YME1L1, HAUS7, POLR2F, NOLC1,
MRPS15, POLR2K, TMED9, RBM25, TAF15, PTPN1, FBXW7, RPL3L, MTDH, MTA2, COMT, RDH13, MRPL45, GTF2H1, TUBA1C, RBM14, TUBB4B, P4HB, DDX39A, SNRPD1, ANAPC2, P3H1, RPS7, COPB1, PRP4K,
YWHAB, TTI1, DDX50, RPL7A, ZBTB9, MDN1, TAF9, MED18, DPM1, MYL6, GTF3C1, TMPO, TRIM24, VCP, MRPS2, NOP58, TTN, GTF2B, TAF4, ESYT1, RPS3, ATP5F1C, NRIP1, RAB5C, SRSF5,
NLRX1, MON2, GOLGA3, LMAN2, CDK9, FBL, TRAFD1, MED31, MED13L, HCFC1, EDC4, RPL23, RAB11A, H1-2, CCAR1, CLCF1, MYO3B, KANSL3, U2SURP, EPHX1, CHM, ARFGAP1, UNC45A, GNL3, COPB2,
ATP2B4, LPCAT1, ANKFY1, RAB6A, RPN1, SUCLA2, PTCD3, ATAD3A, RUVBL1, RBM43, CLU, RPS18, EEF1A1, TOR1AIP1, PHGDH, TUFM, GSN, NOC4L, RBMXL2, DIMT1, POLR2D, MED26, POLR2L, DDB1, RBM10,
KRI1, SLC7A6, TAF1, CAPRIN1, CYP51A1, CLPB, TMEM161A, SCN1A, VIM, UBB, POLR2J, MED23, QKI, NPM1, ATP5F1A, MED16, RPS4X, NELFA, DDX20, IPO4, SRSF3, HUWE1, HSD17B12, RPS11, SIPA1L2,
ATP1A1, MRPS27, PES1, KPNA4, INTS1, STN1, GNPAT, ACTN3, NELFB, GFAP, SRPRB, ERC1, RAI14, PPP6C, CLASP2, EPAS1, SMN2, NONO, PIP, TADA2A, HNRNPF, TAF5, NELFCD, GPAT4, GOLGA4,
LYAR, PBRM1, LARP1, LRPPRC, UBTF, SUPT5H, TRIP4, HECTD1, LUC7L3, PRKRA, ARPC2, CANX, NBPF8, NUP205, ARFGEF1, TBC1D15, SRSF2, MED15, THOC6, FLG, NUP93, SMARCA5, FAM120A, SEC61A1, SND1,
SMC4, RBPJ, CCNT1, GIGYF1, CHD9, WDR62, RDH11, POLR2A, TBCD, ELL2, SLC25A5, GNB3, ACAD11, TEX10, MED6, HACD3, TM9SF4, RANGAP1, ATP1B3, NELFE, MRPS22, MED10, RPL29, DDX31, RPS26,
MED22, SRP68, PYCR2, FLNC, NDUFS2, NAT10, MED25, POLR2C, RSL1D1, TCOF1, MRPS21, HDAC6, VAC14, RFC3, NOMO1, ACSL3, DHCR7, DHRS7B, EIF4A1, DHRS7, RPL13AP3, ERCC3, DDX21, GOLGA2, RPL14,
RPS24, TOGARAM1, NCOA3, HSPA1B, SMARCC2, TARDBP, LRRC59, MED20, MED17, PSMC6, GTF2F2, NSDHL, ATR, FANCD2, RAB8A, FMR1, MYLK2, TNPO1, GPN3, CDK19, ATP2A2, TCEA1, SCAMP3, TMLHE, ACSL1,
NCBP1, MED30, GDPD1, PNN, MED1, CCT4, DICER1, POLR2I, RPL36AL, SSR1, ESYT2, MTX1, PREPL, SLC3A2, FLNB, HNRNPM, PRMT5, TAF13, LMNA, BRD8, SCO2, ACTN1, ESR2, MED11, GNL2,
PRKAR2A, TBP, CMSS1, TRMT112, SUPT6H, RAB14, RPL3, FAF2, LAD1, NIPSNAP1, POLR2G, FIP1L1, TRIP13, CPT1A, EPB41L5, PRPF19, HSPD1, OSBPL8, TAF11, CAD, WDR18, TAF3, CCNC, AHCTF1, RPS6,
PGRMC1, SERBP1, UBC, SF3A1, HR, CTNNB1, STT3A, HSPA8, PRDX3, RPL32, HADHA, TAF10, CERS1, TRAP1, DHX15, KPNA2, TAF4B, HSPA1L, DDX3X, EMD, SPRR1B, TAF6, CCDC106, MED4, TOMM70,
HSPA6, CDC23, CCT3, RPL36, INTS6, ATG2A, PSMD1
